# COP9 signalosome assembly

Organism: Drosophila melanogaster
Source: Gene Ontology annotations
Aspect: biological process
Evidence codes: IEA electronic annotation; IMP mutant phenotype

The aggregation, arrangement and bonding together of a set of components to form a COP9 signalosome.

Genes annotated directly (2):
- CSN7 (COP9 signalosome subunit 7): involved in, IEA
- CSN8 (COP9 signalosome subunit 8): involved in, IMP PMID:18298797; IEA

Identifier: GO:0010387
Parent terms: is a protein-containing complex assembly
